XRCC1 (Homo sapiens): relations recorded in MSigDB transcription factor motif sets

XRCC1 has its expression controlled by GCM1; NRF1; RFX1; STAT5A; STAT5B.